Organism: Homo sapiens
Source: miEAA, miRTarBase mature

microRNAs (38):
hsa-miR-26b-5p, hsa-miR-6847-5p, hsa-miR-3074-3p, hsa-miR-4492, hsa-miR-551b-5p, hsa-miR-4662a-3p, hsa-miR-6504-3p, hsa-miR-561-5p, hsa-miR-4446-3p, hsa-miR-3150b-3p, hsa-let-7b-5p, hsa-miR-29b-3p, hsa-miR-7151-3p, hsa-miR-1972, hsa-miR-606, hsa-miR-1277-5p, hsa-miR-190a-3p, hsa-miR-383-3p, hsa-miR-6514-5p, hsa-miR-6504-5p, hsa-miR-4653-3p, hsa-miR-762, hsa-miR-4438, hsa-miR-4784, hsa-miR-29c-3p,
hsa-miR-3065-3p, hsa-miR-4717-5p, hsa-miR-3617-3p, hsa-miR-3064-5p, hsa-miR-4424, hsa-miR-5011-5p, hsa-miR-6830-5p, hsa-miR-3133, hsa-miR-4496, hsa-miR-4498, hsa-miR-5001-5p, hsa-miR-4721, hsa-miR-29a-3p

microRNA set: NAA40
